Compound: PD226717
Species: Homo sapiens
Database: Probes & Drugs

Targets (5):
- AMPC: biochemical pActivity 4.3
- IMPA1 (inositol monophosphatase 1): biochemical pActivity 4.55
- KDM4E (lysine demethylase 4E): biochemical pActivity 5.45
- TSHR (thyroid stimulating hormone receptor): biochemical pActivity 4.7
- USP2 (ubiquitin specific peptidase 2): biochemical pActivity 5.3
